# isothiourea-1t

Organism: Homo sapiens
Source: Probes & Drugs

Targets (5):
- CXCR4 (C-X-C motif chemokine receptor 4): antagonist; biochemical pActivity 8.1; cellular pActivity 6.43
- CYP2C19 (cytochrome P450 family 2 subfamily C member 19): biochemical pActivity 5.28
- CYP2D6 (cytochrome P450 family 2 subfamily D member 6 (gene/pseudogene)): biochemical pActivity 6.4
- ERVW-4 (endogenous retrovirus group W member 4): cellular pActivity 7.66
- KCNH2 (potassium voltage-gated channel subfamily H member 2): cellular pActivity 4.88
